Organism: Homo sapiens
Source: Harmonizome dataset CCLE Cell Line Gene Expression Profiles
Set type: cell line
Association: gene-cell line associations by differential expression of gene across cell lines
Measurement: gene expression by microarray

High expression (849):
ADARB2, LOC728743, GRIK1-AS1, LOC340107, OR10A4, ATP8A2, ARID1B, CALML6, RUBCNL, EIF4A3, WNT9B, POLH, LINC02907, FAM47B, LINC00163, SDHAF4, H1-6, CFAP100, GJD2, CXCR4, CECR3, FHIT, SMARCC2, SMCO1, MYRF-AS1,
BACH2, FBXO5, DIPK2B, RAG2, MTRFR, SMARCA5, C12orf76, H2AC16, H4C1, CD81, LOC100131655, ZCCHC3, LOC401324, HLA-DOA, PYHIN1, USP49, TCL6, H2BC3, SPPL2C, FSHR, MCHR2, NFYA, ARFRP1, ACKR5, TRBV24-1,
MAN1A1, SPATA31F2P, VDR, TAPT1, TMEM107, RGS19, CDC25B, LOC285593, IL21, BICRAL, RTN4IP1, PPP1R35, S1PR4, TRA2A, TAF8, H2BC14, R3HDM2, UBR2, PHYH, LINC00421, GMEB2, ADIG, SLC6A18, RFC2, ADAM32,
GH1, OARD1, SLC9A3, NUP58, SPC25, MTHFD1L, CCDC28A, WTAP, PRL, ABLIM2, CELF1, CCDC197, TSSK4, PCNA, CBLL1, N4BP3, IGLV5-45, DUSP28, LOC100507557, KY, TXLNB, AKAP3, FAM169BP, SLFNL1, H3C7,
TEX12, BEST3, KCNA10, TRIML1, RPRD1B, OR4D1, H2BC13, UCN3, KLHL32, PPP2R5D, SH2D6, HCK, DIDO1, MCM10, PPIL6, MAP2K7, GPT2, RAD51, TRMT6, IL25, TXNDC12, LOC440117, LOC100507217, LOC100270804, APRG1,
BAZ2A, LOC100133461, TTLL9, LOC100506679, MED20, SUSD3, H2AC4, MAD1L1, IGLV1-40, NSMCE1, H3C11, ASF1B, MRPS10, CCDC112, MBD3L1, H4C5, H4C13, KDM8, PSPC1, NRF1, CHRNA2, AKIRIN2, STX7, CCND3, GLCCI1,
IRF2, MKRN7P, SCNN1D, USP38, MRPS18A, TBP, H4C6, MND1, TBCC, SHMT2, H3C1, TTF2, CNTROB, DNAJB8-AS1, TMC1, SHLD1, PA2G4, GNL1, CLEC2D, CLEC4M, YAF2, DTX1, BUB1, SYNE3, ANGPTL8,
MDS2, DCK, TSSK1B, CHRNE, DBIL5P, ZAN, HLA-DPB1, PANK2, ESPL1, EAF1, ASXL1, C20orf181, LOC81691, WASF1, ATG4B, NDUFA5, IGLV4-3, LOC221122, TRAF3IP2-AS1, EIF2S2, ACP4, PNLIPRP1, BYSL, ELFN2, TMX4,
AARS2, CDHR3, ONECUT3, PLEKHA2, CRP, CELA3B, ZACN, TCF3, LINC00427, INHBC, FCHO1, POT1, HAUS5, CCDC27, ATXN7L1, SNHG5, NIBAN3, FLJ38717, KHDC1, NMUR1, MRGBP, NELFA, H3C2, LOC100506526, GPHA2,
ATF5, POLE3, FNDC7, GCSAM, PGBDF, UPF1, H2BC17, FAM24B, GTPBP1, GPER1, LOC100505474, LOC648987, LOC284788, SOX12, C22orf31, WNT16, FCRL1, RIPOR2, MEX3C, EZH2, CD38, PRRG3, C9orf43, BAHCC1, TPPP2,
TRABD, TCHP, KIF22, LOC100288123, TEX26, LOC100507462, SARNP, CDC42BPG, RMI2, LRTM2, SRCIN1, THOP1, HSF2, CXCL9, FRS3, SLC4A9, CD79B, GNAZ, GTSE1-DT, POLR3C, H2BW2, SPACA1, LINC00482, UNC119B, DDI1,
NOTCH4, MYOC, TLE5, IGHV3-72, LOC100505564, RASSF1, YARS1, HLA-DPA1, TIFA, XKR6, RPL5, SIGLEC11, RBM38, PER3P1, PDRG1, RFX3, LOC100130548, C4orf46, MAPKBP1, RB1, TGIF2, SYCN, CDC40, TJAP1, RLN3,
CYBB, GTSF1L, TTC7A, KRT74, TRIM50, LCN8, CABLES2, CDK13, RAG1, GIMAP4, GIMAP8, NADK, MORN1, TTI1, OPRL1, OGFOD2, CHCHD3, DEPP1, UBE2I, ZNF22-AS1, UMODL1, FOXP1, WDR83, H4C4, NT5DC1,
TNXB, EXOSC9, RRP7A, CALHM6, HNRNPA1, RALY, SAP18, LOC100506558, FBP2, CLDN17, LOC653739, CHST2, TLE6, STK35, KCNJ5, PSPN, SYK, SNORD8, TEX47, NUP43, E2F2, C3P1, PIN1P1, NSUN5, BCOR,
C20orf173, DNAH6, H4C2, WDR76, EDC4, IGHV1-69, H3C3, HMGB1, MOV10L1, RAD51AP1, TP53, CTBP1-DT, MCM9, IREB2, LRR1, LINC00494, BANF2, SOX14, HACL1, LOC284648, AMELX, GLO1, TUBE1, DDX54, DSN1,
ACRV1, XAGE3, N4BP2L1, SNHG32, LOC284632, PGLYRP1, ITFG2, PNMA8B, BCAS4, UBOX5, ATAD3C, ZNF740, SEC63, NRAP, SELENOF, ACSS1, ADARB1, HAUS8, UBAC2-AS1, SAP30, TAF4, TECTB, FMO2, PCMTD2, E2F8,
LOC100128176, CFAP107, PMPCB, NUSAP1, LILRB5, TCEA2, SSTR5, LOC100507384, LOC100130458, MCM3, MRGPRX2, SHISA7, INSRR, INSL5, LEP, ZEB2, PCARE, KCNC3, LOC286083, CSHL1, HCG9, OLAH, LACRT, PIH1D1, RBM8A,
RBM26-AS1, TUT1, TSPYL4, IGLV4-60, NUFIP1, ZNF318, CAMKMT, NFATC2, TTC23L, VN1R5, RNGTT, NOX3, CDKN1B, ATP1A3, MAP2K3, CCDC63, STIM2, ZPBP, OTOS, SSR4P1, SPATC1, ACYP1, LOC100507560, RCSD1, GAB4,
MYF6, HMGB2, TCL1B, SHPK, LOC100506974, FATE1, TFDP2, RFC3, HECA, RIMS3, RHO, SLC39A9, SSBP2, TRAV8-1, TNP1, MEF2D, HIP1R, TCL1A, CD207, CACNA1S, FOXP4, FLJ30679, GAS8-AS1, DEFB125, CENPQ,
GID8, CCDC185, ZWINT, NAF1, C7orf33, SLC7A1, KIR2DS4, FAM228A, CLK2, C2CD4B, SLC9A9, INTS6-AS1, C12orf42, RACGAP1, MAGI1-IT1, CCDC77, NOP56, FOXK1, TKTL2, SOFU1, E2F1, SLBP, ADAM20, SPPL2B, NEIL1,
FUT5, CUL9, CHIC2, CRNKL1, BANP, CD300LB, STH, IQSEC1, DPYD, SARS1, LOC100506122, AVPR2, AKAP4, NHLRC4, ALPI, VPREB3, DPEP3, BCL2L11, ANGPT4, FAM229B, IL22, SPACA3, TOP2B, IFNLR1, ANO2,
SH2D4B, PCDHAC1, DCUN1D2, IGKV4-1, GAB1, WDR31, C1QA, C9orf163, GPR26, OR51I1, IGLV3-19, EBF1, RITA1, TREML1, FAM216A, IL10RB, PRB4, LOC100128751, DRICH1, FGF8, NRIP2, CLEC4A, LOC284798, ADARB2-AS1, IL13,
LOC644794, FERD3L, FAM170B, TFEB, VPREB1, SMR3A, LRRC40, GAS7, GRM6, C2CD2L, LOC100288637, CMC1, RAE1, TTC21A, LOC339685, LOC145694, STK4, SLC35E3, H1-3, APOBEC2, A4GNT, SAG, TEX38, RAPGEF1, LINC02878,
APCS, DCPH1, TTC16, OR2B2, CDK19, ACOT8, RFXAP, TIGD1, IL12RB1, AGBL3, NPVF, WDR54, RP2, PAN2, ANKZF1, SCN10A, ZNF775, WFIKKN2, CD19, SP2, TMEM79, PRSS50, PXMP2, GUCA1B, MYBL2,
CIB4, IGLON5, CACNB1, WDTC1, LINC00851, RFWD3, ZCCHC7, YEATS4, LOC100422737, LOC100506271, RBM14, EPM2A, C14orf180, ATP1B4, WDR88, LOC100507616, PPIA, TSPO2, AURKB, MED4, PI4K2B, SSTR4, NAA38, TRAV24, KSR1,
ABTB1, IGLL3P, CATSPER3, DPYS, PAXIP1, SNHG29, MAU2, ERMARD, PARP11, MYBPH, TBC1D10C, FXYD7, ZNF366, MBLAC1, ATP4B, SF1, UHRF2, MYORG, RSPH6A, COX4I2, UBE2D2, INCENP, KLHDC3, VSX1, FIP1L1,
FANCC, L3MBTL3, MED30, PCDHA3, CTBP1, FETUB, VAPB, CHAMP1, LOC730236, GRM4, PZP, CEACAM3, GALNT9, GLP1R, GINS3, LOC100507506, CENPH, PRSS54, LOC100507630, CHRM4, NDUFAF4, CETN1, PHF10, PSMF1, PRR35,
NCR2, CEP128, DNASE1L3, TMEM175, TEKTL1, PPY, IGLL1, CCL24, VNN2, CFAP73, CAPZA3, CFHR5, FAM186B, SHPRH, LOC100506571, KRT19P2, MEGF11, ALPK1, SCT, RGS1, RHEBL1, USP28, DNASE1L2, ZCCHC8, SERPINA7,
ATP12A, CISD2, TNNT3, RASSF4, MCM7, POU2F1, ABCB11, DAPL1, GUSBP11, NCAPD3, PDSS2, KLF17, FAM209B, GON7, IFT57, PRR30, ETS1, PM20D2, TMEM131L, CCDC33, TP53RK, AFM, WFDC9, GOT1L1, RSL24D1,
PSPH, KATNAL2, CAMK2D, UBA2, RNF215, PRDM5, C6orf58, SPATA19, CYP2A6, TMEM209, TAS2R3, H2AC8, HAMP, TRMT11, KCNV2, MARCHF10, SLAMF8, MROH8, LOC100505932, RMND5A, ATP23, NHSL1, RBL1, TEKT5, ZNHIT3,
OTP, NCR1, XPO5, CSNK2A1, CDKN2D, BHLHE23, HLA-DRA, LOC93622, KRT72, ANAPC10, SNX20, HADH, CD72, C15orf61, EXOSC5, SMYD4, SNHG15, KCNH4, CDKN2AIP, RGS13, H3C8, TTLL2, GJD4, PEX3, AGAP2,
FAS-AS1, CENPW, INTS1, GPR19, TBPL1, PCK1, EEFSEC, INSL6, PVRIG, ZHX2, GIPC3, CCRL2, HECW1, CFAP20, TFB1M, NEMP1, PCDH9, CHERP, WDR90, NLRC4, IKZF2, MRPS31, LHPP, NCAPD2, GOPC,
LONP1, MRPL2, GPR18, HRK, TMEM225, GPR37L1, GGA1, SIM1, IGHV1-46, SUGP1, TPSG1, ALDOB, HLA-F-AS1, PDCD1, CDCA5, SEPHS1, MYADML2, MED18, LIMD2, BRD1, POM121L2, CETP, CXCR6, NUDT9P1, KLHL6,
DGKD, IGLV3-10, PTPN5, CIRBP-AS1, MAGOHB, IGLV2-14, ISLR2, REXO1, IFT52, LINC00184, KIAA1328, ING3, FCRL2, DAZAP1, NLRP9, IGKC, TOMM6, FAM135B, RCVRN, PLRG1, SLC22A7, HMHB1, TMEM242, LCE1B

Low expression (265):
RBM48, PRDM4, GNPDA1, CSTB, CHCHD6, EIF2AK4, IFT172, UEVLD, PAM, HSPA5, PNMA1, ZNF777, SBF2, GZMB, GJB1, CRTC3, RARS1, VPS54, TCEAL4, TM9SF3, PPT2, QDPR, SPATA7, DEXI, BTBD7,
MAN1A2, CPOX, DLX3, LTBP3, ZMIZ1, SLC19A2, ZNF362, CLDN12, TNFRSF1A, PRELID2, ZMPSTE24, MSANTD3, MISO1, CHPT1, RHOC, PRR19, MTERF2, ATP2C1, ARFGAP3, PEPD, ABHD5, RIPK1, TMEM41A, PCCB, MATN3,
FKBP2, LATS2, EEIG1, PON2, GOLGA4, RRP15, BBS7, ZNRF3, CLIP1, MID1IP1, TMEM184B, B4GALT2, HAS2, ACTG1, CPEB4, MAPK6, POMGNT2, CEBPD, YES1, CLTC, TFRC, VTI1B, APP, LIMA1, MAP4K3,
MACF1, CPNE3, ROCK2, ZBTB8A, ZDHHC9, SCML2, MYO1C, LOC730101, CMKLR2, DOLK, FAM177A1, ZBTB43, DOCK7, MEX3D, RTL6, TACO1, HNRNPA3P1, CCSER2, FURIN, ASB13, TUBG2, TRAF3, PLXNB2, ZNF302, DPY19L4,
PCED1A, CRELD2, CORO1C, GALNS, NQO2, CFL2, ADGRA3, METTL8, CTF1, ACP6, ZNF74, NT5DC3, SMAGP, HNRNPLL, KCTD3, PRMT2, NDUFV3, SLC38A7, SEPTIN8, PANX1, ANKRD50, ZNF197, PLPP5, KIF1B, ACTN1,
EIF5, BTBD2, DPH6, MAGED2, SCCPDH, CREB3L2, CRY1, DEF8, PDIA3, TMEM138, C1orf198, ECPAS, SELENOW, ZNF100, RAPH1, ZNF579, ASAP2, CAPZB, TLE3, RAD23B, FPGT, DBN1, DNTTIP2, MRPS7, HSPA1A,
SELENOS, SLK, LEPROT, ZNF697, TPM1, NMT2, ATP1B1, NIPA1, LAPTM4B, NALF2, CYFIP1, SIX5, MORF4L2, EXT2, ANXA4, GOLGA5, NSDHL, LAMC1, PRXL2C, ANO10, TCEAL9, ANAPC13, ZNF268, OCRL, ATP6V0E1,
CYSTM1, ARHGAP21, HYAL2, GAS2L3, C17orf100, PRXL2B, PIK3CB, SMYD5, COPB2, RHPN2, RBM7, TFG, SLC35C1, CPNE4, CAPN2, TSEN34, FNIP2, LDB1, IMPACT, GOLGA1, PIK3R2, BTBD3, RNF11, PRKAG2, HSD17B4,
FHL2, LRPAP1, PCYOX1, TMC7, ZBTB4, CETN2, GOLGA2, TRAK2, EIF4G2, ZNF628, MIGA1, SLC49A4, ZNF695, ZNF514, SDCBP, MGAT4B, HDHD5-AS1, PCBD1, HSD17B12, TRIP11, LGMN, PRXL2A, ZNF780A, B3GNT1, NRBP1,
SLC30A9, SPTLC2, SLC35B1, HSD17B14, ZNF615, DUSP5, BIRC2, KRTAP4-7, IFFO2, JKAMP, COQ6, SCOC, ETS2, SUMF1, LIN7B, NFAT5, ZC3H12C, ELMOD1, NLN, CAPNS1, KDM5B, PAFAH1B2, FTL, FNBP1L, KLF3,
ANKRD9, TUBAL3, CD59, PXN, PDIA5, FOXA3, USP40, SLC52A2, PLS3, MTA3, PIK3C2A, DHCR7, UNC119, SCRN1, BMPR2

Set: SUDHL8
cell line derived from haematopoietic_and_lymphoid_tissue (Cancer Cell Line Encyclopedia)
